Gene set: TG(20:3n6/18:1(9Z)/22:5(7Z,10Z,13Z,16Z,19Z))
Species: Homo sapiens
Database: Harmonizome dataset HMDB Metabolites of Enzymes
Link: http://www.hmdb.ca/metabolites/HMDB53782
Set type: metabolite
Association: protein-metabolite associations by manual literature curation
Measurement: association by literature curation

Genes (34):
- APOC3 (apolipoprotein C3)
- APOA5 (apolipoprotein A5)
- CPT1A (carnitine palmitoyltransferase 1A)
- PNPLA4 (patatin like domain 4, phospholipase and triacylglycerol lipase)
- APOB (apolipoprotein B)
- MTTP (microsomal triglyceride transfer protein)
- CD36 (CD36 molecule (CD36 blood group))
- LIPE (lipase E, hormone sensitive type)
- PNLIPRP2 (pancreatic lipase related protein 2 (gene/pseudogene))
- APOA4 (apolipoprotein A4)
- PNLIP (pancreatic lipase)
- CPT2 (carnitine palmitoyltransferase 2)
- PNLIPRP1 (pancreatic lipase related protein 1)
- MOGAT2 (monoacylglycerol O-acyltransferase 2)
- SLC27A1 (solute carrier family 27 member 1)
- MOGAT3 (monoacylglycerol O-acyltransferase 3)
- MGLL (monoglyceride lipase)
- CES1 (carboxylesterase 1)
- LIPG (lipase G, endothelial type)
- LIPA (lipase A, lysosomal acid type)
- APOA1 (apolipoprotein A1)
- APOE (apolipoprotein E)
- P4HB (prolyl 4-hydroxylase subunit beta)
- LIPC (lipase C, hepatic type)
- PLB1 (phospholipase B1)
- LPL (lipoprotein lipase)
- DGAT2 (diacylglycerol O-acyltransferase 2)
- DGAT1 (diacylglycerol O-acyltransferase 1)
- CETP (cholesteryl ester transfer protein)
- CPT1B (carnitine palmitoyltransferase 1B)
- LIPF (lipase F, gastric type)
- CEL (carboxyl ester lipase)
- PNPLA3 (patatin like domain 3, 1-acylglycerol-3-phosphate O-acyltransferase)
- MOGAT1 (monoacylglycerol O-acyltransferase 1)
